Organism: Drosophila melanogaster
Source: Alliance of Genome Resources disease annotations
Evidence codes: IEA electronic annotation

Associated genes (1):
- CG3556 (uncharacterized protein): implicated via orthology, IEA based on CBLIF (Hsa)

Disease: congenital intrinsic factor deficiency
A vitamin B12 deficiency that is characterized by megaloblastic anemia due to the absence of gastric intrinsic factor which results in abnormal vitamin B12 absorption.
Identifier: DOID:0050734
Synonyms: congenital pernicious anemia, due to defect of intrinsic factor; hereditary intrinsic factor deficiency; IFD; intrinsic factor deficiency
Parent terms: is a vitamin B12 deficiency; is a physical disorder; is a pernicious anemia
